Organism: Mus musculus
Source: Gene Ontology annotations
Aspect: molecular function
Evidence codes: IEA electronic annotation; ISO sequence orthology; ISS sequence or structural similarity

Genes annotated directly (1):
- Etf1: enables, ISS; IEA; ISO

Further genes annotated to more specific terms (6):
Gspt2, Mtrf1, Mtrfr, Mrpl58, Gspt1, Mtrf1l

GO term: translation termination factor activity
Functions in the termination of translation.
Identifier: GO:0008079
Parent terms: is a translation factor activity
Child terms with annotated genes: translation release factor activity (7)
